Escherichia phage HK97: curated Gene Ontology annotations
Source: UniProt-GOA
Evidence codes: IDA direct assay; IMP mutant phenotype; IPI physical interaction

viral capsid (cellular component, GO:0019028)
- 5 (Major capsid protein): located in, IDA PMID:11000116

DNA endonuclease activity (molecular function, GO:0004520)
- 74 (HNH nuclease domain-containing protein): enables, IDA PMID:22434504

identical protein binding (molecular function, GO:0042802)
- 5: enables, IPI with UniProtKB:P49861 PMID:17098191; enables, IPI with UniProtKB:P49861 PMID:18940605; enables, IPI with UniProtKB:P49861 PMID:19204733

protein binding (molecular function, GO:0005515)
- 4 (Prohead protease): enables, IPI with UniProtKB:P49861 PMID:24361271
- 5: enables, IPI with UniProtKB:P49860 PMID:24361271

superinfection exclusion (biological process, GO:0098669)
- 15 (Gp15): involved in, IMP PMID:22797755

viral procapsid maturation (biological process, GO:0046797)
- 5: involved in, IMP PMID:24889236

viral protein processing (biological process, GO:0019082)
- 4: involved in, IMP PMID:23688818
